RPS9B
Saccharomyces cerevisiae, YeastEnrichr library PPI Hubs BioGRID 2018

Set type: interaction partners of the named gene

Genes (88):
- AIM4 (Aim4p)
- BFR1 (Bfr1p)
- BRE5 (Bre5p)
- CBR1 (cytochrome-b5 reductase)
- CDC28 (cyclin-dependent serine/threonine-protein kinase CDC28)
- CDC33 (translation initiation factor eIF4E)
- CIN4 (Arf family GTPase CIN4)
- CMR1 (Cmr1p)
- CRM1 (exportin CRM1)
- DHH1 (DExD/H-box ATP-dependent RNA helicase DHH1)
- DSN1 (MIND complex subunit DSN1)
- ECM29 (Ecm29p)
- ENP1 (snoRNA-binding rRNA-processing protein ENP1)
- FIN1 (Fin1p)
- GAR1 (H/ACA snoRNP pseudouridylase subunit GAR1)
- GIS2 (mRNA-binding translational activator GIS2)
- HHF1 (histone H4)
- HRR25 (serine/threonine protein kinase HRR25)
- HSP82 (Hsp90 family chaperone HSP82)
- IMD3 (IMP dehydrogenase IMD3)
- KAP104 (Kap104p)
- KRE33 (ribosome biosynthesis protein KRE33)
- KRI1 (Kri1p)
- LSM1 (Lsm1p)
- LYS20 (homocitrate synthase LYS20)
- MPP10 (rRNA-processing protein MPP10)
- NAF1 (RNA-binding snoRNP assembly protein)
- NAT1 (peptide alpha-N-acetyltransferase complex A subunit NAT1)
- NOB1 (rRNA-binding endoribonuclease)
- NOP58 (RNA-processing protein NOP58)
- ORC1 (origin recognition complex subunit 1)
- OTU1 (ubiquitin-specific protease OTU1)
- PAT1 (deadenylation-dependent mRNA-decapping factor PAT1)
- PHO4 (phosphate-sensing transcription factor PHO4)
- PMR1 (Ca(2+)/Mn(2+)-transporting P-type ATPase PMR1)
- PRP19 (E3 ubiquitin-protein ligase PRP19)
- PRP43 (DEAH-box ATP-dependent RNA helicase PRP43)
- PUF3 (mRNA-binding protein PUF3)
- PWP2 (snoRNA-binding rRNA-processing protein PWP2)
- RIO2 (protein kinase RIO2)
- RLP7 (Rlp7p)
- RMP1 (Rmp1p)
- RPB3 (DNA-directed RNA polymerase II core subunit RPB3)
- RPF2 (rRNA-binding ribosome biosynthesis protein RPF2)
- RPL16A (60S ribosomal protein uL13 RPL16A)
- RPN1 (proteasome regulatory particle base subunit RPN1)
- RPN10 (proteasome regulatory particle base subunit RPN10)
- RPN11 (proteasome regulatory particle lid subunit RPN11)
- RPS0A (40S ribosomal protein uS2 RPS0A)
- RPS9A (40S ribosomal protein uS4 RPS9A)
- RPT5 (proteasome regulatory particle base subunit RPT5)
- RVB1 (RuvB family ATP-dependent DNA helicase pontin)
- RVB2 (RuvB family ATP-dependent DNA helicase reptin)
- SBP1 (Sbp1p)
- SCP160 (Scp160p)
- SGV1 (cyclin-dependent serine/threonine protein kinase SGV1)
- SKI3 (SKI complex subunit tetratricopeptide repeat protein SKI3)
- SLF1 (Slf1p)
- SLX9 (Slx9p)
- SMT3 (SUMO family protein SMT3)
- SNR10 (ncRNA)
- SNR128 (ncRNA)
- SNR17A (ncRNA)
- SNR17B (ncRNA)
- SNR24 (ncRNA)
- SNR30 (ncRNA)
- SNR35 (ncRNA)
- SNR37 (ncRNA)
- SNR4 (ncRNA)
- SNR84 (ncRNA)
- SPB4 (ATP-dependent RNA helicase SPB4)
- SPC1 (signal peptidase complex subunit SPC1)
- SRO9 (Sro9p)
- SSA1 (Hsp70 family ATPase SSA1)
- SSB2 (Hsp70 family ATPase SSB2)
- TIF5 (translation initiation factor eIF5)
- TMA108 (Tma108p)
- TMA46 (translation machinery-associated protein TMA46)
- TOM1 (E3 ubiquitin-protein ligase TOM1)
- TSR1 (small subunit rRNA maturation protein TSR1)
- UBP13 (ubiquitin-specific protease UBP13)
- UBP3 (mRNA-binding ubiquitin-specific protease UBP3)
- ULP2 (SUMO protease ULP2)
- URN1 (Urn1p)
- UTP9 (Utp9p)
- VAM6 (Vam6p)
- VID24 (glucose-induced degradation complex subunit VID24)
- VID30 (glucose-induced degradation complex subunit VID30)
